Organism: Homo sapiens
Source: Harmonizome dataset GO Molecular Function Annotations
Set type: molecular function
Association: gene-molecular function associations from curated gene annotations
Measurement: association by literature curation

Genes (11):
ARF6, TRAF3, TRAF1, TRAF4, CDC42, ADRA2A, TRAF6, TRAF5, RAC1, HAUS7, TRAF2

Set: thioesterase binding
Interacting selectively and non-covalently with any thioesterase enzyme. (Gene Ontology, GO_0031996)
Link: http://amigo.geneontology.org/amigo/term/GO:0031996
